# Giant platelet syndrome

Organism: Homo sapiens
Source: Enrichr library Rare Diseases AutoRIF Gene Lists
Set type: genes associated with a disease
Resource: https://amp.pharm.mssm.edu/geneshot/

Genes (107):
- ABCA1 (ATP binding cassette subfamily A member 1)
- ABCG5 (ATP binding cassette subfamily G member 5)
- ABCG8 (ATP binding cassette subfamily G member 8)
- ABO (ABO, alpha 1-3-N-acetylgalactosaminyltransferase and alpha 1-3-galactosyltransferase)
- ACTA2 (actin alpha 2, smooth muscle)
- ADAMTS13 (ADAM metallopeptidase with thrombospondin type 1 motif 13)
- AGA (aspartylglucosaminidase)
- AGT (angiotensinogen)
- AK2 (adenylate kinase 2)
- ANKRD26 (ankyrin repeat domain 26)
- ARC (activity regulated cytoskeleton associated protein)
- BCR (BCR activator of RhoGEF and GTPase)
- C3 (complement C3)
- CA2 (carbonic anhydrase 2)
- CCL5 (C-C motif chemokine ligand 5)
- CD14 (CD14 molecule)
- CD33 (CD33 molecule)
- CD34 (CD34 molecule)
- CD36 (CD36 molecule (CD36 blood group))
- CD4 (CD4 molecule)
- CD46 (CD46 molecule)
- CD47 (CD47 molecule)
- CD63 (CD63 molecule)
- CD68 (CD68 molecule)
- CD7 (CD7 molecule)
- CD9 (CD9 molecule)
- CDC42 (cell division cycle 42)
- CHD7 (chromodomain helicase DNA binding protein 7)
- COIL (coilin)
- CPD (carboxypeptidase D)
- CRP (C-reactive protein)
- CSF3R (colony stimulating factor 3 receptor)
- CYCS (cytochrome c, somatic)
- EFS (embryonal Fyn-associated substrate)
- F2 (coagulation factor II, thrombin)
- F8 (coagulation factor VIII)
- FLI1 (Fli-1 proto-oncogene, ETS transcription factor)
- FLNA (filamin A)
- G6PD (glucose-6-phosphate dehydrogenase)
- GAL (galanin and GMAP prepropeptide)
- GATA1 (GATA binding protein 1)
- GCA (grancalcin)
- GFI1B (growth factor independent 1B transcriptional repressor)
- GP1BA (glycoprotein Ib platelet subunit alpha)
- GP1BB (glycoprotein Ib platelet subunit beta)
- GP5 (glycoprotein V platelet)
- GP9 (glycoprotein IX platelet)
- GPI (glucose-6-phosphate isomerase)
- HLA-A (major histocompatibility complex, class I, A)
- HPD (4-hydroxyphenylpyruvate dioxygenase)
- HRC (histidine rich calcium binding protein)
- HSP90B1 (heat shock protein 90 beta family member 1)
- ICAM1 (intercellular adhesion molecule 1)
- IL12A (interleukin 12A)
- INS (insulin)
- ITGA2 (integrin subunit alpha 2)
- ITGA2B (integrin subunit alpha 2b)
- ITGA8 (integrin subunit alpha 8)
- ITGB3 (integrin subunit beta 3)
- JAK2 (Janus kinase 2)
- KLF4 (KLF transcription factor 4)
- KRAS (KRas proto-oncogene, GTPase)
- LAMP1 (lysosome associated membrane protein 1)
- LAMP2 (lysosome associated membrane protein 2)
- LAT (linker for activation of T cells)
- LDLR (low density lipoprotein receptor)
- LGALS8 (galectin 8)
- LIF (LIF interleukin 6 family cytokine)
- LTA (lymphotoxin alpha)
- LYST (lysosomal trafficking regulator)
- MAG (myelin associated glycoprotein)
- MARCO (macrophage receptor with collagenous structure)
- MPL (MPL proto-oncogene, thrombopoietin receptor)
- MYC (MYC proto-oncogene, bHLH transcription factor)
- MYH9 (myosin heavy chain 9)
- NDE1 (nudE neurodevelopment protein 1)
- NRAS (NRAS proto-oncogene, GTPase)
- ORAI1 (ORAI calcium release-activated calcium modulator 1)
- PECAM1 (platelet and endothelial cell adhesion molecule 1)
- PF4 (platelet factor 4)
- PLAU (plasminogen activator, urokinase)
- PTGS1 (prostaglandin-endoperoxide synthase 1)
- PTPN11 (protein tyrosine phosphatase non-receptor type 11)
- PTS (6-pyruvoyltetrahydropterin synthase)
- RAN (RAN, member RAS oncogene family)
- RAP1B (RAP1B, member of RAS oncogene family)
- RHOA (ras homolog family member A)
- RUNX1 (RUNX family transcription factor 1)
- SEPTIN5 (septin 5)
- SOX2 (SRY-box transcription factor 2)
- SP1 (Sp1 transcription factor)
- SRC (SRC proto-oncogene, non-receptor tyrosine kinase)
- STIM1 (stromal interaction molecule 1)
- STIM2 (stromal interaction molecule 2)
- SYK (spleen associated tyrosine kinase)
- TAT (tyrosine aminotransferase)
- TG (thyroglobulin)
- THBS1 (thrombospondin 1)
- THPO (thrombopoietin)
- TNF (tumor necrosis factor)
- TPO (thyroid peroxidase)
- TTPA (alpha tocopherol transfer protein)
- TUBB1 (tubulin beta 1 class VI)
- TYR (tyrosinase)
- VIP (vasoactive intestinal peptide)
- VPS33B (VPS33B late endosome and lysosome associated)
- VWF (von Willebrand factor)
